Organism: Mus musculus
Source: Rat Genome Database disease ontology annotations
Evidence codes: IMP mutant phenotype; ISO sequence orthology

Genes annotated directly (28):
- Pappa (pregnancy-associated plasma protein A): ISO PMID:18552658
- Ercc1 (excision repair cross-complementing rodent repair deficiency, complementation group 1): IMP PMID:20973062
- Gsk3b (glycogen synthase kinase 3 beta): ISO PMID:29393545
- Crk (Crk proto-oncogene, adaptor protein): treatment, ISO PMID:23055810
- Elavl1 (ELAV like RNA binding protein 1): ISO PMID:33372336
- Tgfb1 (transforming growth factor, beta 1): ISO from CTD PMID:21351055
- Tnf (tumor necrosis factor): ISO from CTD PMID:34600870
- Aspn (asporin): severity, ISO PMID:19327154 | susceptibility, ISO PMID:18304494
- Ngfr (nerve growth factor receptor (TNFR superfamily, member 16)): ISO PMID:20973063
- Il1b (interleukin 1 beta): ISO from CTD PMID:39322069
- Mmp1b (matrix metallopeptidase 1b (interstitial collagenase)): ISO PMID:19916288
- Ngf (nerve growth factor): ISO PMID:20973063
- Mmp3 (matrix metallopeptidase 3): ISO PMID:20948465 | treatment, ISO PMID:20472983
- Map1lc3a (microtubule-associated protein 1 light chain 3 alpha): ISO PMID:22835012
- Col1a1 (collagen, type I, alpha 1): ISO PMID:19180518
- Atg7 (autophagy related 7): ameliorates, ISO PMID:33372336
- Fos (Fos proto-oncogene, AP-1 transcription factor subunit): treatment, ISO PMID:29208967
- Postn (periostin, osteoblast specific factor): ISO PMID:23453657
- Col2a1 (collagen, type II, alpha 1): ISO PMID:20948465; ISO PMID:24285589 | treatment, ISO PMID:19063844
- Adamts4 (ADAM metallopeptidase with thrombospondin type 1 motif 4): ISO PMID:22394620
- Acan (aggrecan): ISO PMID:24285589 | treatment, ISO PMID:19063844
- Mmp13 (matrix metallopeptidase 13): ISO PMID:20948465 | treatment, ISO PMID:19063844; ISO PMID:20472983
- Sparc (secreted acidic cysteine rich glycoprotein): ISO from CTD PMID:20714283
- Mmp1a (matrix metallopeptidase 1a (interstitial collagenase)): ISO PMID:19916288
- Becn1 (beclin 1, autophagy related): ISO PMID:22835012
- Adamts5 (ADAM metallopeptidase with thrombospondin type 1 motif 5): ISO PMID:20948465; ISO PMID:22394620
- Col10a1 (collagen, type X, alpha 1): ISO PMID:20948465
- Timp1 (tissue inhibitor of metalloproteinase 1): treatment, ISO PMID:19063844

Further genes annotated to more specific terms (23):
Akt1, Apoa4, Bdnf, Ccr2, Cilp, Col11a1, Col9a3, Ctsl, Cx3cl1, Cx3cr1, Gc, Gdnf, Hif1a, Htr2a, Igf1, Il1rl1, Il33, Kmt2d, Mir155, Mir223, Thbs2, Tnfrsf1b, Vdr

Disease: degenerative disc disease
A bone deterioration disease that has material basis in gradual dehydration and tears located in intervertebral disc.
Identifier: DOID:90
Synonyms: degenerative intervertebral disc; degenerative intervertebral disk; Disc Degeneration; Disc Degradation; Disk Degeneration; Disk Degradation
Parent terms: is a bone deterioration disease
Child terms with annotated genes: Intervertebral Disc Disease (26)
